lysosomal transport (GO:0007041)
Caenorhabditis elegans, WormEnrichr library GO Biological Process GeneRIF Predicted zscore

Set type: genes predicted for the term from their co-expression with genes already linked to it

Genes (199):
M01B12.4, vps-54, cnt-1, F28C1.3, dgk-4, tol-1, zfp-1, trpp-8, ced-1, npp-12, scrm-1, M04F3.5, ipla-2, hpo-27, dcaf-1, daf-8, Y50D7A.8, dhhc-8, lin-45, rrf-3, mca-3, phkg-1, ppk-3, Y59A8B.21, plx-1,
dip-2, let-711, scav-2, ced-7, efr-3, M106.2, C50D2.7, skn-1, clk-2, ttc-7, depd-5, zyg-9, mrck-1, bath-40, unc-16, mtm-10, sec-16A.1, dagl-2, ubxn-3, rskn-1, hum-2, gap-3, trk-1, micu-3, nhl-2,
F48E8.4, camt-1, rbc-1, egl-4, snf-6, scpr-1, vps-50, unc-11, ZK688.5, cogc-1, let-765, pad-1, nte-1, K11D2.4, cmtr-1, pis-1, pmr-1, sma-9, rpm-1, gem-1, F22G12.4, ssl-1, reps-1, tbc-14, Y53F4B.18,
ptc-1, attf-3, pitr-1, aakg-1, clh-5, chc-1, akap-1, gei-17, sqv-6, lpd-3, Y71F9B.6, vps-15, ogdh-1, hgap-2, fhip-1, pezo-1, agef-1, lat-1, wdfy-3, rde-1, acy-4, tag-77, ubr-1, tftc-1, phkb-1,
C01F1.6, T04C9.1, lst-4, cyld-1, sel-2, mtm-6, fnip-2, gpdh-3, M03C11.3, hecd-1, pld-1, vps-35, B0546.3, gldi-2, M01F1.4, npp-14, unc-26, frm-10, bpl-1, lst-6, eat-6, pod-1, bris-1, ikke-1, tsg-101,
R06F6.8, phka-1, tat-3, rbc-2, Y54E2A.4, dock-11, C56C10.11, npp-9, uba-1, unc-40, egl-10, pdzd-8, clh-3, pde-2, fzr-1, vps-13A, ztf-17, rabx-5, W07E11.1, Y39A1A.22, kdin-1, pifk-1A, nxf-1, gon-2, snx-13,
dhc-1, pod-2, T05H10.1, suco-1, tat-5, dkf-2, dgk-5, slmp-1, ints-2, rme-8, larp-1, vps-13D, Y41E3.7, psme-4, vab-1, par-4, mask-1, F41H10.3, T28B11.1, Y75B8A.13, smg-1, vacl-14, nsf-1, pipp-4P, scyl-1,
C15H9.4, T24B8.7, Y71G10AR.4, marc-6, gop-1, mrp-7, hpo-11, par-3, B0511.12, epg-5, hum-1, gex-3, vps-11, lin-59, apc-17, mon-2, tbc-9, eel-1, F56C9.10, spl-3, T23B12.6, ints-1, denn-4, zyg-8
